Gene list: entrainment of circadian clock (GO:0009649)
Species: Drosophila melanogaster
Database: FlyEnrichr library GO Biological Process GeneRIF Predicted zscore
Set type: genes predicted for the term from their co-expression with genes already linked to it

Genes (106):
- Synj (Synaptojanin)
- stmA (stambha A)
- Pdfr (Pigment-dispersing factor receptor)
- jeb (jelly belly)
- PIP4K (Phosphatidylinositol 5-phosphate 4-kinase)
- unc-13 (unc-13)
- 5-HT2B (5-hydroxytryptamine (serotonin) receptor 2B)
- Sik2 (Salt-inducible kinase 2)
- Octalpha2R (alpha2-adrenergic-like octopamine receptor)
- eIF4EHP (eukaryotic translation initiation factor 4E homologous protein)
- fwe (flower)
- 2mit (2mit)
- nwk (nervous wreck)
- Cadps (Calcium-dependent secretion activator)
- Atpalpha (Na pump alpha subunit)
- Tace (tace)
- Scgbeta (Sarcoglycan beta)
- lap (like-AP180)
- 5-HT1A (5-hydroxytryptamine (serotonin) receptor 1A)
- ninaB (neither inactivation nor afterpotential B)
- robo3 (roundabout 3)
- tow (target of wingless)
- shep (alan shepard)
- Ten-a (Tenascin accessory)
- Sxl (Sex lethal)
- Nep3 (Neprilysin 3)
- Cds (CDP-diacylglycerol synthase)
- futsch (futsch)
- CaMKII (Calcium/calmodulin-dependent protein kinase II)
- Alk (Anaplastic lymphoma kinase)
- Galphao (G protein alpha subunit o)
- Aplip1 (APPL-interacting protein 1)
- CRMP (Collapsin Response Mediator Protein)
- Snap25 (Synaptosomal-associated protein 25kDa)
- wrd (well-rounded)
- chn (charlatan)
- RhoGAPp190 (Rho GTPase activating protein p190)
- side (sidestep)
- Trhn (Tryptophan hydroxylase neuronal)
- wkd (whacked)
- toy (twin of eyeless)
- RabX4 (RabX4)
- Sema1a (Semaphorin 1a)
- nSyb (neuronal Synaptobrevin)
- rdgB (retinal degeneration B)
- ths (thisbe)
- Actbeta (Activin-beta)
- Lar (Leukocyte-antigen-related-like)
- unc79 (uncoordinated 79)
- Gfrl (Glial cell line-derived neurotrophic family receptor-like)
- Nlg2 (Neuroligin 2)
- unc-104 (uncoordinated-104)
- Schip1 (Schwannomin interacting protein 1)
- CASK (CASK)
- Appl (beta amyloid protein precursor-like)
- Oamb (Octopamine receptor in mushroom bodies)
- miple1 (midkine and pleiotrophin 1)
- shi (shibire)
- Dscam2 (Down syndrome cell adhesion molecule 2)
- comt (comatose)
- Pur-alpha (Purine-rich binding protein-alpha)
- mGluR (metabotropic Glutamate Receptor)
- cpo (couch potato)
- cpx (complexin)
- Cow (Carrier of Wingless)
- Drep4 (DNA fragmentation factor-related protein 4)
- cmpy (crimpy)
- Kap3 (Kinesin associated protein 3)
- Nrx-1 (Neurexin 1)
- Ddc (Dopa decarboxylase)
- Hs3st-B (Heparan sulfate 3-O sulfotransferase-B)
- Ggamma1 (G protein gamma subunit 1)
- Atg1 (Autophagy-related 1)
- rg (rugose)
- Rbp (RIM-binding protein)
- hook (hook)
- Syt1 (Synaptotagmin 1)
- Shal (Shaker cognate l)
- Pmi (Pmi)
- Klp68D (Kinesin-like protein at 68D)
- Rab3 (Rab3)
- Ae2 (Anion exchanger 2)
- alphaSnap (alpha Soluble NSF attachment protein)
- Plc21C (Phospholipase C at 21C)
- Mctp (Multiple C2 domain and transmembrane region protein)
- Rab4 (Rab4)
- Fcp1 (TFIIF-interacting CTD phosphatase)
- aPKC (atypical protein kinase C)
- Tusp (tusp)
- ewg (erect wing)
- slgA (sluggish A)
- TkR86C (Tachykinin-like receptor at 86C)
- Ace (Acetylcholine esterase)
- Hs3st-A (Heparan sulfate 3-O sulfotransferase-A)
- Syt4 (Synaptotagmin 4)
- brp (bruchpilot)
- pan (pangolin)
- Nlg3 (Neuroligin 3)
- fred (friend of echinoid)
- Syn (Synapsin)
- Hcs (Holocarboxylase synthetase)
- Klp64D (Kinesin-like protein at 64D)
- List (Lithium-inducible SLC6 transporter)
- mei-P26 (meiotic P26)
- inaE (inactivation no afterpotential E)
- Lis-1 (Lissencephaly-1)
